# interstrand cross-link repair

Organism: Xenopus tropicalis
Source: Gene Ontology annotations
Aspect: biological process
Evidence codes: IBA biological aspect of ancestor; IEA electronic annotation; ISS sequence or structural similarity

Removal of a DNA interstrand crosslink (a covalent attachment of DNA bases on opposite strands of the DNA) and restoration of the DNA. DNA interstrand crosslinks occur when both strands of duplex DNA are covalently tethered together (e.g. by an exogenous or endogenous agent), thus preventing the strand unwinding necessary for essential DNA functions such as transcription and replication.

Genes annotated directly (2):
- fan1 (FANCD2/FANCI-associated nuclease 1): acts upstream of or within, IEA | involved in, IBA
- vcp (valosin containing protein): acts upstream of or within, ISS

Genes annotated directly: acts upstream of or within, IEA (11):
- fance (FA complementation group E)
- fancg (FA complementation group G)
- fancf (FA complementation group F)
- fancbl (Fanconi anemia group B protein like)
- fancc (FA complementation group C)
- faap100 (FA core complex associated protein 100)
- fancl (FA complementation group L)
- fanca (FA complementation group A)
- LOC100496021 (FA complementation group B)
- rfwd3 (ring finger and WD repeat domain 3)
- faap24 (FA core complex associated protein 24)

Genes annotated directly: involved in, IBA (9):
nucks1, proser1, dclre1a, ercc6l2, dclre1c, fancm, rad51ap1, fancd2, hmces

Further genes annotated to more specific terms (2):
xpa, ercc4

Identifier: GO:0036297
Synonyms: ICL repair
Parent terms: is a DNA repair
Child terms with annotated genes: nucleotide-excision repair involved in interstrand cross-link repair (2)
